Organism: Homo sapiens
Source: DisGeNET, all sources
Class: Neoplastic Process

Score 0.1 to 0.3 (1):
ERBB2

Score below 0.1, mostly text-mined (40):
- ESR1 (estrogen receptor 1)
- EGFR (epidermal growth factor receptor)
- ZNF35 (zinc finger protein 35)
- PSAT1 (phosphoserine aminotransferase 1)
- ANXA1 (annexin A1)
- BRCA1 (BRCA1 DNA repair associated)
- BRCA2 (BRCA2 DNA repair associated)
- CALD1 (caldesmon 1)
- CD44 (CD44 molecule (IN blood group))
- CEACAM5 (CEA cell adhesion molecule 5)
- CYP19A1 (cytochrome P450 family 19 subfamily A member 1)
- EDN1 (endothelin 1)
- ERBB3 (erb-b2 receptor tyrosine kinase 3)
- FGFR1 (fibroblast growth factor receptor 1)
- FGFR4 (fibroblast growth factor receptor 4)
- ADAM11 (ADAM metallopeptidase domain 11)
- MUC1 (mucin 1, cell surface associated)
- PAWR (pro-apoptotic WT1 regulator)
- PGR (progesterone receptor)
- PSAP (prosaposin)
- SPP1 (secreted phosphoprotein 1)
- TOP2A (DNA topoisomerase II alpha)
- TP53 (tumor protein p53)
- CXCR4 (C-X-C motif chemokine receptor 4)
- TAM (Myeloproliferative syndrome, transient (transient abnormal)
- ADAM9 (ADAM metallopeptidase domain 9)
- FGF17 (fibroblast growth factor 17)
- TSC22D1 (TSC22 domain family member 1)
- F2RL3 (F2R like thrombin or trypsin receptor 3)
- NCOR2 (nuclear receptor corepressor 2)
- EDIL3 (EGF like and discoidin domains 3)
- CITED2 (Cbp/p300 interacting transactivator with ED-rich tail 2)
- HOXB13 (homeobox B13)
- CNTN6 (contactin 6)
- IL17RB (interleukin 17 receptor B)
- MUC16 (mucin 16, cell surface associated)
- PWAR4 (Prader Willi/Angelman region RNA 4)
- LINC00511 (long independently transcribed non-coding RNA 511)
- MIR21 (microRNA 21)
- MIR451A (microRNA 451a)

Disease: Breast cancer recurrent
UMLS: C0278493
